Organism: Homo sapiens
Source: miEAA, GO Annotations indirect mature

microRNAs (20):
hsa-miR-6833-3p, hsa-miR-190a-3p, hsa-miR-484, hsa-miR-6873-3p, hsa-miR-6727-3p, hsa-miR-5011-3p, hsa-miR-122-3p, hsa-miR-6747-3p, hsa-miR-4436b-5p, hsa-miR-1226-3p, hsa-miR-6845-3p, hsa-miR-1976, hsa-miR-4722-3p, hsa-miR-4279, hsa-miR-192-3p, hsa-miR-323b-3p, hsa-miR-4666b, hsa-miR-5011-5p, hsa-miR-4768-5p, hsa-miR-1277-5p

microRNA set: lysine-tRNA ligase activity (GO:0004824)
